Organism: Homo sapiens
Source: Harmonizome dataset HPO Gene-Disease Associations
Set type: phenotype
Association: gene-phenotype associations by mapping disease genes to disease phenotypes
Measurement: association by data aggregation

Genes (44):
KCNJ2 SALL1 FLNA XYLT1 AKT1 GDF5 TWIST1 HOXD13 ATL3 FGFR2 SLC29A3 ELN SCARF2 DYRK1A CLIP2 TBL2 RFC2 FGFR3 FGFR1 BMP2 COL5A1 IL11RA HOXA13 SATB2 PTEN
COL1A1 BAZ1B FGF10 SLC16A2 GTF2I CHD7 TP63 ACVR1 SEMA3E EIF4A3 ALG3 SF3B4 GTF2IRD1 TCF12 LIMK1 COL5A2 B3GALT6 BMPR1B RBBP8

Set: deviation of toes
Link: http://compbio.charite.de/hpoweb/showterm?id=HP:0100498
